ATF3 (activating transcription factor 3)
Homo sapiens, ChEA3 tissue library, prostate

Content: genes co-expressed with the factor in samples of this tissue

Co-expressed genes (300):
BTG2, EGR1, ZFP36, FOSB, EGR2, KLF6, FOS, JUN, NR4A2, EGR3, NR4A3, NR4A1, GADD45B, NFKBIZ, JUNB, CSRNP1, TRIB1, SOCS3, KLF4, SLC2A3, DUSP1, WEE1, VMP1, KLF2, ZNF331,
ADAMTS4, BHLHE40, MIDEAS, EMP1, IRF1, RASGEF1B, FOSL2, NDEL1, NFIL3, SELE, JUND, MCL1, PDLIM3, YBX3, TGIF1, TATDN1P1, RHOB, RP11-631M6.3, CHD2, RP11-437B10.1, HIC1, RPL29P14, CRISPLD2, MAML2, AC010240.2,
SYTL4, RASD1, FRMD4B, TSC22D2, PER2, PCSK7, PPP1R12B, AC009060.1, PNRC1, KDM6B, ITPRIP, AF111168.1, HADHAP1, TCIM, NPIPB4, DIP2C-AS1, C11orf96, ETF1P2, TACC2, SOCS2, ATXN1, SNX32, FRMD4A, PLAGL1, CCN1,
BCL6, FBXO32, TSC22D1, ATXN7, ATP5PDP4, RORA, ZNF532, CRY2, MMP19, ARID5A, ZNF274, HELB, ARID5B, TSSC2, ADAMTSL4, PBX1, MDM4, KIAA1217, RBM47, PPP1R15A, SMG1P7, RIC3, PIEZO2, MACF1, CACNB2,
APOLD1, TCF7L2, ALPK1, SMG6, PER1, GLB1L3, PLEKHG2, REL, ACOT11, AOPEP, CARINH, CFLAR, NEDD9, CLEC2D, GTF2IRD2, DEPP1, PCF11, KLF9, MEF2D, SLC25A25, RP11-347C12.1, MRPL37P1, MRNIP, REV3L, RGPD5,
ENOSF1, TPCN2, ITGA5, KMT2A, FOXO1, CA5B, TEP1, TIPARP, LARGE1, AMN1, ZNF655, LRRC4, AC073333.1, SMG1, AL136097.1, NHSL2, RGPD6, CACNA1C, TRIM38, AKAP13, PIGL, ZNF841, CSRP1, NFKBID, PELI1,
SYT2, SLC25A27, C2CD3, MAPK10, RPS16P5, ZNF277, ZNF292, DNHD1, MAGI2, ANKRD36, ITPKC, ECHDC2, CYTH1, SVIL, GPRASP1, ATXN3, ZNF440, PRKCH, RP11-274B21.1, ESRRG, OLA1P3, GAB2, RP11-9J18.1, SHROOM4, KCND3,
TSHZ2, CGNL1, GSDMB, KLF8, CEP95, PLA2R1, IQCN, BAZ2B, RP11-455G16.1, ABCA8, AP000347.2, PLEKHM1P1, SECISBP2, AHI1, CREBBP, SORBS1, NOTCH2NLA, GTPBP1, MTUS1, CCL4, LPAR6, TCF7, SBF2, SMG1P3, SYNE1,
GPR183, STAG3, RUFY3, VEGFA, ARID1B, TVP23C, PARVA, NIBAN1, SLMAP, C5AR1, BCL2, APOL4, WTIP, STARD9, USP53, PLEKHA5, UNC80, ANKLE1, HYPK, PTCHD1, FAM133B, CLMN, CYP3A5, HIPK3, TPM4,
CCDC125, AKR1B15, ZNF875, SOD2, AC004813.1, DLC1, AC010970.2, ASH1L, SETBP1, CATSPER2, NFATC1, GARRE1, RNF144B, CDKL5, FNBP4, SLC22A20P, ADAMTS9, CFAP70, PRDX3P1, DMD, LRRTM2, ZMAT1, TPM1, CYLD, NT5DC3,
WSB1, PDE6A, LINC02898, ZNF333, ADGRE2, CEBPD, EVA1C, CYB5R4, TET2, C4BPB, PHYKPL, ABCA5, AMPD3, PHF21B, TCP11L2, ZSWIM4, PRSS48, BEST1, SATB1, MYO18A, CIITA, ZNF562, PAPPA, AUTS2, ZEB1,
CSPG4P12, TTLL3, CHP2, RFFL, ASPG, VPS13D, RASEF, KLF3, RP11-10O17.1, COL4A3, RABGAP1L, SYNPO2, ZNF662, SMG1P4, SPATA31G1, SPDYA, CREBRF, RNF152, LRCH1, KANSL1, ARID3B, SLC22A5, RNF213, WDR27, ARL17B
